Organism: Homo sapiens
Source: GenCC gene-disease validity submissions

Genes (1):
- MED23 (mediator complex subunit 23): moderate (autosomal recessive, Ambry Genetics); strong (autosomal recessive, Labcorp Genetics (formerly Invitae)) PMID:21868677 PMID:25845469; limited (autosomal recessive, G2P); strong (autosomal recessive, PanelApp Australia) PMID:21868677 PMID:25845469

Disease: intellectual developmental disorder, autosomal recessive 18, with or without epilepsy
Identifier: MONDO:0013651
